Compound: PD119387
Species: Homo sapiens
Database: Probes & Drugs

Targets (4):
- NOD1 (nucleotide binding oligomerization domain containing 1): biochemical pActivity 6.0; cellular pActivity 6.08
- NOD2 (nucleotide binding oligomerization domain containing 2): cellular pActivity 5.45
- RORC (RAR related orphan receptor C): biochemical pActivity 5.0
- TNF (tumor necrosis factor): biochemical pActivity 5.82
